Organism: Homo sapiens
Source: Enrichr library Rare Diseases AutoRIF ARCHS4 Predictions
Set type: genes associated with a disease
Resource: https://amp.pharm.mssm.edu/geneshot/

Genes (200):
ABR, ACADVL, ACTN4, ADD1, AGPAT3, AKT1, ALDH4A1, ALDOB, ANAPC2, ANKRD52, ANPEP, ANXA11, APH1A, APLP2, ARF3, ARHGAP35, ARHGEF10L, ARHGEF11, ATN1, ATP1A1, ATP2A2, ATRN, ATXN7L3, BAG6, BCAR1,
BCL2L2, BTBD2, C1orf115, CAMTA2, CAPN1, CAPN5, CAPNS1, CD81, CDC42BPB, CDC50A, CDHR2, CENPB, CEP170B, CERS2, CES2, CGN, CHMP4B, CHPF2, CLIP2, CLPTM1, CLRN3, CMTM4, CNOT12, COL18A1, CREB3L3,
CTNNA1, CTNND1, CUEDC1, CYP2J2, CYP4F12, CYP4F2, DAB2IP, DGCR2, DNAJB2, DNAJC5, DNM2, DVL3, EPAS1, EPHX1, EPS8L2, ERF, ESRRA, FAM168B, FBRS, GAA, GAK, GANAB, GBA3, GLUD1, GNA11,
GNB1, GNB2, GPR107, GRINA, GSTA1, HDLBP, IL13RA1, INF2, INPPL1, INTS1, ISY1-RAB43, ITPK1, KDM5C, KHNYN, KIAA2013, KIF1C, LAMB2, LAMP1, LASP1, LRP1, LRP10, LRP5, MAP4, MAPKAPK2, MGAT4B,
MINK1, MOGAT2, MOGS, MPRIP, MTSS2, MTTP, MVP, MYH14, MYH9, MYO1D, NACC2, NBL1, NCOR2, NDST1, NEURL4, NFE2L1, NHSL3, NIBAN2, NOMO1, NOP9, NR1H4, NR1I2, NUCB1, NUMA1, OGDH,
OGFR, P4HB, PACSIN2, PCK1, PCYT2, PHRF1, PIP5K1C, PITPNM1, PLCB3, PLEKHM2, PLXNB2, PNPLA6, POR, PPP1R12C, PPP6R2, PRAP1, PRKACA, PRRC2A, PTPA, PTPN23, RAB5B, RAB5C, RALGDS, RP11-958N24.1, RRBP1,
RUSF1, RXRA, SBF1, SCAF1, SDF4, SEC16A, SEC16B, SEC61A1, SELENON, SELENOP, SEPTIN9, SH3GLB2, SLC12A4, SLC23A1, SLC38A10, SLC39A5, SLC39A7, SLC4A2, SMG5, SNX33, SORBS3, SPSB1, SPTAN1, SPTBN1, SREBF2,
STRN4, SUPT6H, SURF4, TAOK2, TBC1D9B, TGOLN2, TJP2, TLE5, TMBIM1, TMEM127, TMEM184B, TMEM259, TMEM63B, TOM1L2, TPCN1, TSPAN9, UPF1, VAV2, WDR1, WDTC1, ZC3H7B, ZDHHC5, ZER1, ZNF664, ZSWIM8

Gene set: Posterior urethral valves
